# AGCGGGG

Organism: Homo sapiens
Source: miEAA, miRBase Seed family mature

microRNAs (1):
- hsa-miR-4781-5p
